microtubule polymerization or depolymerization
Homo sapiens, miEAA, miRPathDB GO Biological process mature

microRNAs (12):
hsa-miR-130a-3p hsa-miR-148a-3p hsa-miR-153-3p hsa-miR-210-3p hsa-miR-30a-3p hsa-miR-30e-3p hsa-miR-34a-5p hsa-miR-34c-5p hsa-miR-425-3p hsa-miR-519a-3p hsa-miR-519b-3p hsa-miR-519c-3p
